Organism: Mus musculus
Source: miEAA, GO Annotations indirect mature

microRNAs (15):
- mmu-miR-709
- mmu-miR-146b-5p
- mmu-miR-1896
- mmu-miR-195a-5p
- mmu-miR-217-5p
- mmu-miR-34a-5p
- mmu-miR-22-3p
- mmu-miR-138-5p
- mmu-miR-199a-5p
- mmu-miR-298-5p
- mmu-miR-9-5p
- mmu-miR-29b-3p
- mmu-miR-200a-3p
- mmu-miR-204-5p
- mmu-miR-7b-5p

microRNA set: regulation of bile acid biosynthetic process (GO:0070857)
